HG-14-10-04
Homo sapiens, DSigDB

Evidence: kinase inhibitor profiling, LINCS panel

Targets (204):
- PRKACA: 11.0% of control activity at 10uM
- DAPK3: 0.4% of control activity at 10uM
- MERTK: 0.0% of control activity at 10uM
- PRKD3: 0.0% of control activity at 10uM
- PAK4 (p21 (RAC1) activated kinase 4): 0.9% of control activity at 10uM
- STK10: 0.1% of control activity at 10uM
- MAPK9: 0.0% of control activity at 10uM
- MAPK8: 0.0% of control activity at 10uM
- HIPK2: 3.5% of control activity at 10uM
- PDGFRA: 1.2% of control activity at 10uM
- RIOK1: 3.8% of control activity at 10uM
- PAK3: 6.4% of control activity at 10uM
- GRK7: 8.4% of control activity at 10uM
- PTK2B: 0.1% of control activity at 10uM
- DYRK1A: 0.0% of control activity at 10uM
- SYK: 3.1% of control activity at 10uM
- DCLK1: 1.8% of control activity at 10uM
- TSSK1B: 0.1% of control activity at 10uM
- PTK6 (protein tyrosine kinase 6): 0.5% of control activity at 10uM
- RPS6KA3: 0.2% of control activity at 10uM
- CLK4: 0.8% of control activity at 10uM
- NUAK2 (NUAK family kinase 2): 0.6% of control activity at 10uM
- MET: 1.3% of control activity at 10uM; 4.6% of control activity at 10uM
- MELK: 7.2% of control activity at 10uM
- SRMS: 0.6% of control activity at 10uM
- SIK2: 14.0% of control activity at 10uM
- PLK3: 10.0% of control activity at 10uM
- STK32A: 10.0% of control activity at 10uM
- FER: 0.0% of control activity at 10uM
- EPHB6: 1.3% of control activity at 10uM
- TNIK: 0.5% of control activity at 10uM
- EGFR: 2.2% of control activity at 10uM; 1.8% of control activity at 10uM; 0.0% of control activity at 10uM; 0.1% of control activity at 10uM
- ALK: 0.0% of control activity at 10uM; 1.4% of control activity at 10uM
- MARK1: 12.0% of control activity at 10uM
- NUAK1: 0.2% of control activity at 10uM
- DCLK2: 3.6% of control activity at 10uM
- STK33: 3.0% of control activity at 10uM
- DSTYK: 1.4% of control activity at 10uM
- SLC12A7 (solute carrier family 12 member 7): 7.2% of control activity at 10uM
- KIT: 0.0% of control activity at 10uM; 0.1% of control activity at 10uM; 1.2% of control activity at 10uM; 0.3% of control activity at 10uM
- ULK1: 0.0% of control activity at 10uM
- MAP3K12: 11.0% of control activity at 10uM
- RPS6KA4: 3.2% of control activity at 10uM
- MAP3K19: 0.4% of control activity at 10uM
- NIM1K: 15.0% of control activity at 10uM
- TTK: 1.2% of control activity at 10uM
- TEK: 2.4% of control activity at 10uM
- ROCK2: 3.4% of control activity at 10uM
- MINK1: 0.9% of control activity at 10uM
- MKNK2: 0.0% of control activity at 10uM
- TBK1 (TANK binding kinase 1): 4.6% of control activity at 10uM
- IRAK4 (interleukin 1 receptor associated kinase 4): 11.0% of control activity at 10uM
- STK16: 0.2% of control activity at 10uM
- DYRK1B: 0.9% of control activity at 10uM
- CAMK1D: 0.2% of control activity at 10uM
- MAP2K1: 3.8% of control activity at 10uM
- PLK1: 0.7% of control activity at 10uM
- HUNK: 3.1% of control activity at 10uM
- CLK3: 4.7% of control activity at 10uM
- NEK9: 2.6% of control activity at 10uM
- MYO3B: 0.0% of control activity at 10uM
- MKNK1: 3.0% of control activity at 10uM
- NEK6 (NIMA related kinase 6): 0.2% of control activity at 10uM
- CSF1R: 0.3% of control activity at 10uM; 4.5% of control activity at 10uM
- MAP3K9: 2.5% of control activity at 10uM
- ERBB4: 1.6% of control activity at 10uM
- TNK2: 0.2% of control activity at 10uM
- ROS1: 0.0% of control activity at 10uM
- AURKC: 13.0% of control activity at 10uM
- LTK: 0.0% of control activity at 10uM
- NEK10: 9.6% of control activity at 10uM
- AXL: 0.3% of control activity at 10uM
- MAPK15: 15.0% of control activity at 10uM
- SBK1: 5.4% of control activity at 10uM
- MAP3K14: 13.0% of control activity at 10uM
- MUSK: 3.3% of control activity at 10uM
- ZAP70: 5.3% of control activity at 10uM
- MAP4K3: 8.0% of control activity at 10uM
- CAMK1G (calcium/calmodulin dependent protein kinase IG): 5.7% of control activity at 10uM
- SIK1: 1.5% of control activity at 10uM
- MARK3: 0.3% of control activity at 10uM
- EPHA1: 7.0% of control activity at 10uM
- FES: 3.2% of control activity at 10uM
- NTRK2: 1.4% of control activity at 10uM
- RIOK3 (RIO kinase 3): 4.8% of control activity at 10uM
- MAP2K4 (mitogen-activated protein kinase kinase 4): 2.4% of control activity at 10uM
- MAP3K3: 13.0% of control activity at 10uM
- DMPK (DM1 protein kinase): 10.0% of control activity at 10uM
- FGFR2: 5.2% of control activity at 10uM
- CSNK2A1: 0.2% of control activity at 10uM
- PRKAA2: 12.0% of control activity at 10uM
- HIPK1: 2.6% of control activity at 10uM
- OXSR1: 12.0% of control activity at 10uM
- PIM3: 5.6% of control activity at 10uM
- IRAK3: 0.0% of control activity at 10uM
- SRC: 0.7% of control activity at 10uM
- ULK2: 0.2% of control activity at 10uM
- YES1: 5.2% of control activity at 10uM
- FLT4 (fms related receptor tyrosine kinase 4): 0.0% of control activity at 10uM
- CSNK2A2: 0.1% of control activity at 10uM
- PIM1: 7.5% of control activity at 10uM
- FGFR1: 0.1% of control activity at 10uM
- IRAK1: 0.0% of control activity at 10uM
- EIF2AK4 (eukaryotic translation initiation factor 2 alpha kinase 4): 0.2% of control activity at 10uM
- LATS1: 14.0% of control activity at 10uM
- IGF1R: 0.9% of control activity at 10uM
- MYLK4: 1.4% of control activity at 10uM
- STK39: 2.6% of control activity at 10uM
- PIP5K1A (phosphatidylinositol-4-phosphate 5-kinase type 1 alpha): 1.8% of control activity at 10uM
- CAMK2G: 2.0% of control activity at 10uM
- ITK: 1.8% of control activity at 10uM
- PHKG2: 2.2% of control activity at 10uM
- INSR: 0.1% of control activity at 10uM
- ABL2 (ABL proto-oncogene 2, non-receptor tyrosine kinase): 4.0% of control activity at 10uM
- DYRK2: 1.0% of control activity at 10uM
- TNK1: 0.5% of control activity at 10uM
- CHEK1 (checkpoint kinase 1): 0.1% of control activity at 10uM
- STK32B: 5.4% of control activity at 10uM
- PAK2: 12.0% of control activity at 10uM
- CAMK2A: 2.9% of control activity at 10uM
- PAK5: 0.2% of control activity at 10uM
- MAP2K3: 1.3% of control activity at 10uM
- FGFR3: 1.6% of control activity at 10uM; 1.0% of control activity at 10uM
- JAK3: 0.0% of control activity at 10uM
- FLT1: 0.5% of control activity at 10uM
- RIOK2: 6.0% of control activity at 10uM
- JAK1: 5.5% of control activity at 10uM
- MAP2K6: 15.0% of control activity at 10uM
- BMP2K: 0.4% of control activity at 10uM
- NTRK1: 1.0% of control activity at 10uM
- STK17A: 0.8% of control activity at 10uM
- NEK7: 0.5% of control activity at 10uM
- LYN: 9.6% of control activity at 10uM
- HIPK3: 4.3% of control activity at 10uM
- ROCK1: 2.8% of control activity at 10uM
- PRKAA1 (protein kinase AMP-activated catalytic subunit alpha 1): 6.9% of control activity at 10uM
- MAP2K2: 1.4% of control activity at 10uM
- FLT3: 0.0% of control activity at 10uM; 0.1% of control activity at 10uM; 0.3% of control activity at 10uM; 0.2% of control activity at 10uM
- MARK4: 5.2% of control activity at 10uM
- CAMKK2: 0.3% of control activity at 10uM
- TYK2: 1.3% of control activity at 10uM
- LRRK2: 0.4% of control activity at 10uM; 0.0% of control activity at 10uM
- BUB1: 3.9% of control activity at 10uM
- WEE2: 0.4% of control activity at 10uM
- BLK: 2.0% of control activity at 10uM
- MARK2: 1.2% of control activity at 10uM
- CAMK1: 9.2% of control activity at 10uM
- CIT: 0.2% of control activity at 10uM
- MAPK10: 0.0% of control activity at 10uM
- CAMKK1: 0.3% of control activity at 10uM
- MAP2K5: 0.4% of control activity at 10uM
- KDR: 1.4% of control activity at 10uM
- AAK1: 0.3% of control activity at 10uM
- MAP4K4: 0.6% of control activity at 10uM
- COQ8B: 0.0% of control activity at 10uM
- SRPK1: 0.6% of control activity at 10uM
- INSRR: 0.1% of control activity at 10uM
- LCK: 3.2% of control activity at 10uM
- PHKG1: 0.2% of control activity at 10uM
- ABL1: 0.2% of control activity at 10uM; 0.1% of control activity at 10uM; 0.0% of control activity at 10uM; 0.4% of control activity at 10uM
- TIE1: 1.4% of control activity at 10uM
- MAP3K7: 5.2% of control activity at 10uM
- DCLK3: 0.7% of control activity at 10uM
- CSNK1A1L: 12.0% of control activity at 10uM
- HCK (HCK proto-oncogene, Src family tyrosine kinase): 3.2% of control activity at 10uM
- RPS6KA6: 2.6% of control activity at 10uM
- FRK: 0.9% of control activity at 10uM
- MAP3K13: 3.2% of control activity at 10uM
- ERBB2: 0.0% of control activity at 10uM
- FGFR4 (fibroblast growth factor receptor 4): 0.0% of control activity at 10uM
- CAMK2B: 6.6% of control activity at 10uM
- GAK (cyclin G associated kinase): 3.0% of control activity at 10uM
- MYO3A: 0.4% of control activity at 10uM
- SLK: 0.1% of control activity at 10uM
- ULK3: 0.0% of control activity at 10uM
- DAPK1: 0.4% of control activity at 10uM
- CHEK2: 0.1% of control activity at 10uM
- PRKD2: 0.0% of control activity at 10uM
- DDR1: 6.0% of control activity at 10uM
- RPS6KA2: 15.0% of control activity at 10uM; 1.2% of control activity at 10uM
- JAK2: 0.0% of control activity at 10uM
- CLK2: 0.1% of control activity at 10uM
- RPS6KA1: 0.0% of control activity at 10uM
- PTK2: 0.0% of control activity at 10uM
- MYLK: 0.6% of control activity at 10uM
- CAMK2D: 3.0% of control activity at 10uM
- MAST1: 11.0% of control activity at 10uM
- PDGFRB: 0.0% of control activity at 10uM
- IKBKE (inhibitor of nuclear factor kappa B kinase subunit epsilon): 13.0% of control activity at 10uM
- PIP4K2B: 5.6% of control activity at 10uM
- SRPK2: 6.8% of control activity at 10uM
- AURKA: 5.4% of control activity at 10uM
- RET: 0.0% of control activity at 10uM; 0.1% of control activity at 10uM
- TGFBR2: 14.0% of control activity at 10uM
- MAP3K10: 3.6% of control activity at 10uM
- MAP3K11 (mitogen-activated protein kinase kinase kinase 11): 2.0% of control activity at 10uM
- MAPK7: 8.0% of control activity at 10uM
- CLK1: 0.7% of control activity at 10uM
- DAPK2: 0.5% of control activity at 10uM
- HIPK4: 0.3% of control activity at 10uM
- STK17B: 6.8% of control activity at 10uM
- PLK4: 0.0% of control activity at 10uM
- EPHA7: 15.0% of control activity at 10uM
- PRKD1: 0.3% of control activity at 10uM
